PMC6169732-NIHMS77178-supplement-Table S3.xlsx-Genes Repressed By TRPS1-GeneSymbol TRPS1
Homo sapiens, Enrichr library Rummagene transcription factors

Study: PMC6169732
Set type: gene sets mined from supplementary tables of open-access papers
Resource: https://rummagene.com/

Genes (210):
MAN1A1 TNFAIP2 ABTB1 EYA2 MSMB TMEM64 MEX3B TSPAN8 SGK3 SYNJ2 TMOD2 MCIDAS IGDCC4 KRT85 PLCB3 RP2 STX1A LRRC75B STC2 GRB7 CYB5R2 HLA-DRB5 KCTD21 KLF5 YPEL2
SOX9 CTSH CYTH4 SHISA2 HLA-DRB3 C8orf44-SGK3 HSD17B11 REG4 BAMBI NECAB1 LRRC4 LIFR MMP16 INTS6L BTG2 RASL11B NPAS2 PIK3C2B TMEM38A MAGI1 SGK1 MAT1A RAI14 DOCK8 FBN2
RUBCNL HLA-DRB4 ARAP3 LRP4 IRF8 MERTK STRADB CXCR4 TAF1D EPB41L2 HAS3 ERP27 ZNF704 SESN1 HCAR2 ERI1 TCF7L2 RGL3 PLIN1 SNX31 FMNL2 NKD2 DIO1 NRG3 BHLHE41
EPHA10 DLX4 TTR JAG1 FAM171B PROS1 LARP6 EXOC6B ADAMTS7 VLDLR ADARB1 FOXC1 JAKMIP2 SHROOM1 C1QTNF6 FRK COL23A1 SLC1A3 CXXC4 LIMCH1 RNF128 SLC22A15 KCNK13 GADD45G TOX3
SCARF1 VTN MTCL1 SOCS3 HPN TET2 OPN3 MYPN SELENOP SLC27A2 HLA-DRB1 PIK3R1 ATP11A SLC4A3 PLEKHM3 SNX25 LPGAT1 PTPN21 PDIA5 RAB3B GCNT4 PRSS22 MGP ITGA6 ELAPOR2
SYNGR1 PLLP PEX11A SEMA5A ALOX5 AFAP1L2 PZP PLEK2 FLVCR1 HCAR3 PTHLH SDK2 GCNT1 PPP1R3B LAMA3 SUSD1 MSI2 SMOX USP35 B4GALNT3 NTRK2 GALNT5 GPX2 ITM2C CTSE
SPATA9 MEGF9 SCARB1 ATP7B VGLL3 RAB8B SIRAL2 SLC17A5 PLPP1 NECTIN3 HERC4 TMEM117 MTUS1 KIF1A PPARG ART4 PBX4 KLHL5 LAMC1 RHOBTB3 ANKRD1 TFF2 ACP3 TRIM71 JCAD
CROT RNF157 CCN2 TCP11L2 CALCR SLC2A8 GLCCI1 FBN1 CDHR3 TRAF1 APH1B RILP GALM COL2A1 PLXNC1 RCBTB1 ABHD3 RGS16 LTBP3 RHOU S100A1 UPK3A CEP85L NR6A1 FGF18
GLRX PLAC9 TRIM36 OBSCN SCARA3 BRWD3 SLC41A1 HTRA1 TMEM139 PRKCA
